Organism: Mus musculus
Source: DoRothEA
Confidence scale: A (highest, curated) to E (lowest, predicted from motifs or co-expression)

Confidence A, negative mode of regulation (1):
- Cyp19a1 (cytochrome P450, family 19, subfamily a, polypeptide 1)

Confidence A, positive mode of regulation (22):
- Klk1b4 (kallikrein 1-related pepidase b4)
- Klk1b11 (kallikrein 1-related peptidase b11)
- Klk1b21 (kallikrein 1-related peptidase b21)
- Vegfa (vascular endothelial growth factor A)
- Ccnd1 (cyclin D1)
- Klk1b26 (kallikrein 1-related petidase b26)
- Hltf (helicase-like transcription factor)
- Klk1b8 (kallikrein 1-related peptidase b8)
- Klk1b9 (kallikrein 1-related peptidase b9)
- Klk1b22 (kallikrein 1-related peptidase b22)
- Klk1b24 (kallikrein 1-related peptidase b24)
- Igfbp1 (insulin-like growth factor binding protein 1)
- Klk1b3 (kallikrein 1-related peptidase b3)
- Rln1 (relaxin 1)
- Klk1b5 (kallikrein 1-related peptidase b5)
- Klk1b16 (kallikrein 1-related peptidase b16)
- Bcl2 (B cell leukemia/lymphoma 2)
- Myc (Myc proto-oncogene, bHLH transcription factor)
- Klk1b1 (kallikrein 1-related peptidase b1)
- Esr1 (estrogen receptor 1 (alpha))
- Klk1b27 (kallikrein 1-related peptidase b27)
- Klk1 (kallikrein 1)

Transcription factor: Pgr (progesterone receptor)
